# leucine metabolic process

Organism: Homo sapiens
Source: Harmonizome dataset GO Biological Process Annotations 2015
Set type: biological process

The chemical reactions and pathways involving leucine, 2-amino-4-methylpentanoic acid. (Gene Ontology, GO_0006551)

Genes (7):
AUH, BCAT2, DAO, HMGCL, IVD, MCCC1, MCCC2

Link: http://amigo.geneontology.org/amigo/term/GO:0006551
